Organism: Homo sapiens
Source: Alliance of Genome Resources disease annotations
Evidence codes: IAGP association of genotype and phenotype; IEA electronic annotation

Associated genes (2):
- FZD4 (frizzled class receptor 4): implicated via orthology, IEA based on Fzd4 (Mmu)
- NDP (norrin cystine knot growth factor NDP): implicated, IAGP | implicated via orthology, IEA based on Ndp (Mmu)

Disease: Norrie disease
A syndrome characterized by degenerative and proliferative changes of the neuroretina resulting in congenital blindness along with progressive mental disorders in about 50% of patients and sensorineural deafness in about 33% of patients, and that has material basis in mutation in the NDP gene on chromosome Xp11.
Identifier: DOID:0060844
Synonyms: Anderson-Warburg syndrome; atrophia bulborum hereditaria; Congenital Progressive Oculo-Acoustico-Cerebral Degeneration; Episkopi blindness; Fetal Iritis Syndrome; ND
Parent terms: is a West syndrome; is a X-linked recessive disease; is a blindness; is a nervous system disease
